Organism: Danio rerio
Source: Gene Ontology annotations
Aspect: molecular function
Evidence codes: IBA biological aspect of ancestor; IEA electronic annotation

Genes annotated directly (1):
- slc29a2 (solute carrier family 29 member 2): enables, IEA; IBA

Genes annotated directly: enables, IEA (5):
slc29a4a, slc29a1b, slc29a4b, slc29a3, slc28a1

Further genes annotated to more specific terms (1):
- slc25a26 (solute carrier family 25 member 26)

GO term: nucleoside transmembrane transporter activity
Enables the transfer of a nucleoside, a nucleobase linked to either beta-D-ribofuranose (ribonucleoside) or 2-deoxy-beta-D-ribofuranose, (a deoxyribonucleotide) from one side of a membrane to the other.
Identifier: GO:0005337
Parent terms: is a nucleobase-containing compound transmembrane transporter activity; is a carbohydrate derivative transmembrane transporter activity
Child terms with annotated genes: purine nucleoside transmembrane transporter activity (1); pyrimidine nucleoside transmembrane transporter activity (2)
